Set: Renal cell carcinoma 4
Species: Homo sapiens
Database: Enrichr library Rare Diseases GeneRIF Gene Lists
Set type: genes associated with a disease
Resource: https://www.ncbi.nlm.nih.gov/gene/about-generif

Genes (176):
ABCB1, ABCG2, AGER, AKT1, ALB, ALOX5, AMACR, ANO1, ANXA2, APEX1, APOC1, APOE, AURKA, AXL, BAP1, BIRC5, BRAF, BSG, CA9, CAV1, CCL2, CCN2, CD274, CD40LG, CD44,
CDH1, CDKN1A, CDKN2A, CDKN2B, CDR2, COMT, COXFA4L2, CRP, CTLA4, CTNNB1, CXCL12, CXCL8, CXCR4, CYP1A1, CYP1B1, CYP3A5, DLL4, EGF, EGFR, EGLN2, EPAS1, EPO, ERCC2, EZH2, FAP,
FGFR1, FGFR2, FH, FLT1, FLT4, FOS, GAS6, GATA3, GLO1, GNAS, GSK3B, GSTM1, GSTP1, GSTT1, HAVCR2, HEPACAM, HIF1A, HNF1B, HNF4A, IFNG, IGF1R, IGF2BP3, IGFBP3, IL10, IL13,
IL2, IL2RA, IL4, IL4R, IL6, ITGB1, KDM5C, KDM6A, KDR, KISS1, KIT, KLF4, KRT7, LATS1, MAD2L2, MAGEA3, MALAT1, MAPK14, MAPK8, MDM2, MET, MIR101-1, MIR10B, MIR126, MIR149,
MIR184, MIR185, MIR206, MIR21, MIR34A, MIR509-3, MITF, MKI67, MLH1, MME, MMP1, MMP2, MMP3, MMP7, MMP9, MSH2, MTHFR, MTOR, MUC1, MYC, NAPSA, NES, NKIRAS1, NKX2-1, NOTCH1,
NOTCH2, NOTCH3, NOX4, PAX2, PAX8, PBRM1, PDCD1, PDGFB, PDGFRB, PIK3CA, PLIN2, PRKDC, PROM1, PTEN, PTGS2, RASSF1, RXRA, S100A4, SAA1, SCD, SDHB, SEMA3B, SETD2, SLC2A1, SMAD4,
SMARCA2, SMARCB1, SPAG4, SPOP, STAT3, TBXT, TCF7L2, TERT, TFE3, TFEB, TGFB1, TNF, TOP2A, TP53, TP63, TRPC4, TSC1, TSC2, UCA1, VDR, VEGFA, VHL, XRCC1, XRCC3, YAP1,
ZEB2
